Kinase: STK3 (serine/threonine kinase 3)
Organism: Homo sapiens
Source: PTMsigDB
Category: kinase substrate sites from in vitro kinase-to-phosphosite screens

Substrates and sites (110):
- RPL24 (ribosomal protein L24): S7; S9
- RPL19 (ribosomal protein L19): S122
- RPS28 (ribosomal protein S28): T21; T38
- PDLIM5 (PDZ and LIM domain 5): T80
- RACGAP1 (Rac GTPase activating protein 1): T251; T260
- ARHGAP1 (Rho GTPase activating protein 1): T16
- DNAJC9 (DnaJ heat shock protein family (Hsp40) member C9): S215
- RPS2 (ribosomal protein S2): S190
- RANGAP1 (Ran GTPase activating protein 1): T60
- ACTN4 (actinin alpha 4): S507; T249
- KRT18 (keratin 18): T404
- RPS4X (ribosomal protein S4 X-linked): T184
- GANAB (glucosidase II alpha subunit): S52
- LDHB (lactate dehydrogenase B): S44
- PCBP1 (poly(rC) binding protein 1): T229
- EIF5B (eukaryotic translation initiation factor 5B): S222
- CTTN (cortactin): T68
- ANXA2 (annexin A2): S26; T163
- ALDOA (aldolase, fructose-bisphosphate A): T119; T52
- ENO3 (enolase 3): T19
- Q16637-4: T37
- PABPC1 (poly(A) binding protein cytoplasmic 1): T319; T321
- NUCLEOLIN (nucleolin multifunctional protein): T587; T464
- RPL8 (ribosomal protein L8): T143
- THRAP3 (thyroid hormone receptor associated protein 3): T230
- STK3 (serine/threonine kinase 3): S385; S444; T384
- SERBP1 (SERPINE1 mRNA binding protein 1): S234
- SNRNP200 (small nuclear ribonucleoprotein U5 subunit 200): S8
- NAP1L4 (nucleosome assembly protein 1 like 4): S54; T58
- CAPZB (capping actin protein of muscle Z-line subunit beta): T186
- HNRNPA2B1 (heterogeneous nuclear ribonucleoprotein A2/B1): T140
- SFPQ (splicing factor proline and glutamine rich): S283
- SPTBN1 (spectrin beta, non-erythrocytic 1): S781
- UBR5 (ubiquitin protein ligase E3 component n-recognin 5): S115
- EIF4H (eukaryotic translation initiation factor 4H): S94
- PAWR (pro-apoptotic WT1 regulator): T267
- CFL2 (cofilin 2): T88
- RPS8 (ribosomal protein S8): S159
- RUVBL2 (RuvB like AAA ATPase 2): T3; T7
- TAGLN2 (transgelin 2): S11
- PPA1 (inorganic pyrophosphatase 1): T245; T246
- CTNND1 (catenin delta 1): S868; T869
- SNRPD1 (small nuclear ribonucleoprotein D1 polypeptide): T57
- TPI1 (triosephosphate isomerase 1): S204; T28; T205; T173; T176
- P0DN76: S7; T11
- HSPD1 (heat shock protein family D (Hsp60) member 1): S67; T61
- EIF3G (eukaryotic translation initiation factor 3 subunit G): T190
- CDV3 (CDV3 homolog): S8
- CCT3 (chaperonin containing TCP1 subunit 3): T421
- H3-5 (H3.5 histone): T45
- MYH9 (myosin heavy chain 9): S1916; T1151; T1155
- TKT (transketolase): S548
- RPS11 (ribosomal protein S11): T6
- PA2G4 (proliferation-associated 2G4): T386
- RCN1 (reticulocalbin 1): T185
- SLC7A5 (solute carrier family 7 member 5): T45
- NUP98 (nucleoporin 98 and 96 precursor): T687
- LMNA (lamin A/C): S525
- SH2D4A (SH2 domain containing 4A): S124
- CLINT1 (clathrin interactor 1): T211; T215
- TUFM (Tu translation elongation factor, mitochondrial): T107; T430; T433; T278
- HSP90AB1 (heat shock protein 90 alpha family class B member 1): T637
- GPATCH4 (G-patch domain containing 4 (gene/pseudogene)): T271
- NOP58 (NOP58 ribonucleoprotein): T427; T435
- RCC2 (regulator of chromosome condensation 2): T20
- SET (SET nuclear proto-oncogene): S141
- HNRNPU (heterogeneous nuclear ribonucleoprotein U): T535; T563; T513
- SF3B1 (splicing factor 3b subunit 1): T203
- RPS29 (ribosomal protein S29): S9
- MTA2 (metastasis associated 1 family member 2): S433
- SF3A3 (splicing factor 3a subunit 3): S295; T298
- HNRNPH3 (heterogeneous nuclear ribonucleoprotein H3): S167
- RPS20 (ribosomal protein S20): T6; T9
- SMARCA4 (SWI/SNF related BAF chromatin remodeling complex subunit ATPase 4): S1349
- H1-4 (H1.4 linker histone, cluster member): S55
- HNRNPUL1 (heterogeneous nuclear ribonucleoprotein U like 1): S398; T393
- EIF2S3 (eukaryotic translation initiation factor 2 subunit gamma): T41
- RPS14 (ribosomal protein S14): T140
- EIF5 (eukaryotic translation initiation factor 5): T227
- FASN (fatty acid synthase): T1999
- CKB (creatine kinase B): S128
- RPL31 (ribosomal protein L31): T119
- CCT2 (chaperonin containing TCP1 subunit 2): T246
- SRRT (serrate, RNA effector molecule): T668
- H2BC13 (H2B clustered histone 13): T89; T97
- STAT1 (signal transducer and activator of transcription 1): S640
- NME1 (NME/NM23 nucleoside diphosphate kinase 1): T7
- PKM (pyruvate kinase M1/2): T454; T80
- DFFA (DNA fragmentation factor subunit alpha): S305
- EEF1D (eukaryotic translation elongation factor 1 delta): T129
- CFL1 (cofilin 1): T88
- SRP14 (signal recognition particle 14): T14
- SEPTIN7 (septin 7): T425
- SPTAN1 (spectrin alpha, non-erythrocytic 1): T1000
- SART1 (spliceosome associated factor 1, recruiter of U4/U6.U5 tri-snRNP): T430
- YWHAE (tyrosine 3-monooxygenase/tryptophan 5-monooxygenase activation protein epsilon): T114
- HSP90AA1 (heat shock protein 90 alpha family class A member 1): S476; T109
- HSP90B1 (heat shock protein 90 beta family member 1): T155
- CARS1 (cysteinyl-tRNA synthetase 1): S117
- RPS7 (ribosomal protein S7): S119; T121; T123
- RBM8A (RNA binding motif protein 8A): S24
- DSP (desmoplakin): T61
- ENO1 (enolase 1): T72; T100
- MYL6 (myosin light chain 6): T22
- HSPA8 (heat shock protein family A (Hsp70) member 8): S362
- TUBB4B (tubulin beta 4B class IVb): T55
- PPIA (peptidylprolyl isomerase A): S51
- INF2 (inverted formin 2): T1206
- Q5VTE0: S224; T226; T227
- STIP1 (stress induced phosphoprotein 1): T145
